Organism: Homo sapiens
Source: miEAA, GO Annotations indirect mature

microRNAs (160):
hsa-miR-146a-5p, hsa-miR-124-3p, hsa-miR-340-5p, hsa-miR-200b-3p, hsa-miR-524-5p, hsa-miR-548f-5p, hsa-miR-329-3p, hsa-miR-139-5p, hsa-miR-145-5p, hsa-miR-6512-5p, hsa-miR-1285-5p, hsa-miR-200c-3p, hsa-miR-30c-5p, hsa-miR-21-5p, hsa-miR-574-3p, hsa-miR-128-3p, hsa-miR-506-3p, hsa-miR-744-5p, hsa-miR-23b-3p, hsa-miR-208a-5p, hsa-miR-5006-3p, hsa-miR-144-5p, hsa-miR-6805-3p, hsa-miR-5093, hsa-miR-363-3p,
hsa-miR-30b-5p, hsa-miR-584-5p, hsa-miR-296-5p, hsa-miR-4455, hsa-miR-29b-3p, hsa-miR-4662a-5p, hsa-miR-181a-5p, hsa-miR-9-5p, hsa-miR-1468-3p, hsa-miR-1264, hsa-miR-379-3p, hsa-miR-5008-5p, hsa-miR-300, hsa-miR-6768-3p, hsa-miR-411-3p, hsa-miR-199a-5p, hsa-miR-335-5p, hsa-miR-34a-5p, hsa-miR-1-3p, hsa-miR-140-5p, hsa-miR-422a, hsa-miR-208b-5p, hsa-miR-4452, hsa-miR-3714, hsa-miR-519e-5p,
hsa-miR-326, hsa-miR-1277-3p, hsa-miR-30e-5p, hsa-miR-4257, hsa-miR-548x-5p, hsa-miR-376b-5p, hsa-miR-148b-3p, hsa-miR-362-3p, hsa-miR-148a-3p, hsa-miR-19b-3p, hsa-miR-5011-5p, hsa-miR-548g-5p, hsa-miR-30a-3p, hsa-miR-130a-3p, hsa-miR-1247-5p, hsa-miR-122-5p, hsa-miR-324-3p, hsa-miR-183-3p, hsa-miR-6079, hsa-miR-5701, hsa-miR-10b-5p, hsa-miR-6847-5p, hsa-miR-4752, hsa-miR-15b-5p, hsa-miR-106a-5p,
hsa-miR-142-3p, hsa-miR-30a-5p, hsa-miR-6507-5p, hsa-miR-574-5p, hsa-miR-5699-5p, hsa-miR-874-5p, hsa-miR-4755-5p, hsa-miR-935, hsa-miR-6761-3p, hsa-miR-584-3p, hsa-miR-4691-5p, hsa-miR-3688-3p, hsa-miR-93-5p, hsa-miR-548o-3p, hsa-miR-6867-5p, hsa-miR-335-3p, hsa-miR-3691-5p, hsa-miR-204-5p, hsa-miR-5691, hsa-miR-1277-5p, hsa-miR-135a-5p, hsa-miR-211-5p, hsa-miR-24-3p, hsa-miR-4789-5p, hsa-miR-27b-3p,
hsa-miR-590-5p, hsa-miR-30d-5p, hsa-miR-543, hsa-miR-101-3p, hsa-miR-3691-3p, hsa-miR-155-5p, hsa-miR-126-3p, hsa-miR-29b-1-5p, hsa-miR-4753-5p, hsa-miR-6792-3p, hsa-miR-495-3p, hsa-miR-380-3p, hsa-miR-375-3p, hsa-miR-206, hsa-miR-185-5p, hsa-miR-34b-3p, hsa-miR-592, hsa-miR-633, hsa-miR-129-5p, hsa-miR-449a, hsa-miR-3194-3p, hsa-miR-515-5p, hsa-miR-6884-3p, hsa-miR-663a, hsa-miR-4635,
hsa-miR-623, hsa-miR-548aj-5p, hsa-miR-5196-3p, hsa-miR-203a-3p, hsa-miR-5695, hsa-miR-338-5p, hsa-miR-190a-3p, hsa-miR-627-3p, hsa-miR-6833-5p, hsa-miR-4495, hsa-miR-3121-5p, hsa-miR-4326, hsa-miR-5007-3p, hsa-miR-625-3p, hsa-miR-548aw, hsa-miR-105-5p, hsa-miR-8056, hsa-miR-376c-5p, hsa-miR-1304-3p, hsa-miR-17-5p, hsa-miR-8485, hsa-miR-675-5p, hsa-miR-511-3p, hsa-miR-34c-5p, hsa-miR-519d-5p,
hsa-miR-410-3p, hsa-miR-3910, hsa-miR-138-5p, hsa-let-7b-5p, hsa-miR-4793-5p, hsa-miR-1323, hsa-miR-5088-3p, hsa-miR-101-5p, hsa-miR-144-3p, hsa-miR-136-5p

microRNA set: negative regulation of biomineral tissue development (GO:0070168)
